Organism: Homo sapiens
Source: CellMarker 2.0
Tissue: Blood
Condition: Undefined

Marker genes (1):
- HK2 (hexokinase 2): experiment (PMID 35142335)

Cell type: Follicular B cell, Blood, Undefined
Cell Ontology: CL:0000843
Papers: A Multicancer Malignant Pleural Effusion Diagnostic Test Using Hexokinase 2 and Single-Cell Sequencing. Clinical chemistry 2022 (PMID 35142335)
